purine ribonucleotide biosynthetic process
Sus scrofa, Gene Ontology annotations

The chemical reactions and pathways resulting in the formation of a purine ribonucleotide, a compound consisting of ribonucleoside (a purine base linked to a ribose sugar) esterified with a phosphate group at either the 3' or 5'-hydroxyl group of the sugar.

Identifier: GO:0009152
Synonyms: purine ribonucleotide anabolism; purine ribonucleotide biosynthesis; purine ribonucleotide formation; purine ribonucleotide synthesis
Parent terms: is a purine nucleotide biosynthetic process; is a purine ribonucleotide metabolic process; is a ribonucleotide biosynthetic process
Child terms with annotated genes: AMP biosynthetic process (10); cAMP biosynthetic process (10); ADP biosynthetic process (4); GMP biosynthetic process (11); cGMP biosynthetic process (12); GTP biosynthetic process (10); IMP biosynthetic process (10); ATP biosynthetic process (38); ITP biosynthetic process (1); GDP biosynthetic process (2); 3'-phosphoadenosine 5'-phosphosulfate biosynthetic process (2); XMP biosynthetic process (5); purine ribonucleotide salvage (9)
Aspect: biological process
Evidence codes: IEA electronic annotation

Genes annotated directly (1):
- ADSL (adenylosuccinate lyase): involved in, IEA

Further genes annotated to more specific terms (93):
- A0A287A2B0
- A0A287ANB6
- A0A287BMJ3
- A0A287BN31
- A0A287BQC1
- A0A287BQK5
- A0A4X1VAU5
- A0A5G2QF48
- A0A8D0RAI5
- A0A8W4F7B9
- A0A8W4F7J4
- A0A8W4FHF6
- A0A8W4FHQ9
- A0A8W4FIE7
- A0A8W4FKI6
- A0A8W4FN03
- ADA (adenosine deaminase)
- ADCY1 (adenylate cyclase 1)
- ADCY10 (adenylate cyclase 10)
- ADCY2 (adenylate cyclase 2)
- ADCY3 (adenylate cyclase 3)
- ADCY4 (adenylate cyclase 4)
- ADCY5 (adenylate cyclase 5)
- ADCY6 (adenylate cyclase 6)
- ADCY7 (adenylate cyclase 7)
- ADCY8 (adenylate cyclase 8)
- ADCY9 (adenylate cyclase 9)
- ADK (adenosine kinase)
- ADSS1 (adenylosuccinate synthase 1)
- ADSS2 (adenylosuccinate synthase 2)
- AK1 (adenylate kinase 1)
- AK2 (adenylate kinase 2)
- AK3 (adenylate kinase 3)
- ALDOA (aldolase, fructose-bisphosphate A)
- AMPD1 (adenosine monophosphate deaminase 1)
- AMPD2 (adenosine monophosphate deaminase 2)
- AMPD3 (adenosine monophosphate deaminase 3)
- APRT (adenine phosphoribosyltransferase)
- ATIC (5-aminoimidazole-4-carboxamide ribonucleotide formyltransferase/IMP cyclohydrolase)
- ATP5F1A (ATP synthase F1 subunit alpha)
- ATP5F1B (ATP synthase F1 subunit beta)
- ATP5F1C (ATP synthase F1 subunit gamma)
- ATP5F1D (ATP synthase F1 subunit delta)
- ATP5MC1 (ATP synthase membrane subunit c locus 1)
- ATP5MC2 (ATP synthase membrane subunit c locus 2)
- ATP5MC3 (ATP synthase membrane subunit c locus 3)
- ATP5ME (ATP synthase membrane subunit e)
- ATP5MG (ATP synthase membrane subunit g)
- ATP5PB (ATP synthase peripheral stalk-membrane subunit b)
- ATP5PD (ATP synthase peripheral stalk subunit d)
- ATP5PF (ATP synthase peripheral stalk subunit F6)
- ATP5PO (ATP synthase peripheral stalk subunit OSCP)
- ATP6 (ATP synthase F0 subunit 6)
- ATP8 (ATP synthase F0 subunit 8)
- COX11 (cytochrome c oxidase copper chaperone COX11)
- F1SMF9
- GART (phosphoribosylglycinamide formyltransferase, phosphoribosylglycinamide synthetase, phosphoribosylaminoimidazole synthetase)
- GMPS (guanine monophosphate synthase)
- GUCY1A1 (guanylate cyclase 1 soluble subunit alpha 1)
- GUCY1A2 (guanylate cyclase 1 soluble subunit alpha 2)
- GUCY1B1 (guanylate cyclase 1 soluble subunit beta 1)
- GUCY2C (guanylate cyclase 2C)
- GUCY2D (guanylate cyclase 2D, retinal)
- GUK1 (guanylate kinase 1)
- HPRT1 (hypoxanthine phosphoribosyltransferase 1)
- IMPDH1 (inosine monophosphate dehydrogenase 1)
- IMPDH2 (inosine monophosphate dehydrogenase 2)
- K7GS22
- LDHC (lactate dehydrogenase C)
- LOC100519871 (ATP synthase F(0) complex subunit C1, mitochondrial pseudogene)
- LOC100625149 (guanylate cyclase soluble subunit beta-2)
- MIMS2 (mitochondrial inner membrane scaffold 2)
- NME1 (NME/NM23 nucleoside diphosphate kinase 1)
- NME2 (NME/NM23 nucleoside diphosphate kinase 2)
- NME3 (NME/NM23 nucleoside diphosphate kinase 3)
- NME4 (NME/NM23 nucleoside diphosphate kinase 4)
- NME5 (NME/NM23 family member 5)
- NME6 (NME/NM23 nucleoside diphosphate kinase 6)
- NME7 (NME/NM23 family member 7)
- NME9 (NME/NM23 family member 9)
- NPPA (natriuretic peptide A)
- NPPB (natriuretic peptide B)
- NPPC (natriuretic peptide C)
- NPR1 (natriuretic peptide receptor 1)
- NPR2 (natriuretic peptide receptor 2)
- NUDT2 (nudix hydrolase 2)
- PAICS (phosphoribosylaminoimidazole carboxylase and phosphoribosylaminoimidazolesuccinocarboxamide synthase)
- PAPSS1 (3'-phosphoadenosine 5'-phosphosulfate synthase 1)
- PAPSS2 (3'-phosphoadenosine 5'-phosphosulfate synthase 2)
- PPAT (phosphoribosyl pyrophosphate amidotransferase)
- SLC25A13 (solute carrier family 25 member 13)
- STOML2 (stomatin like 2)
- TGFB1 (transforming growth factor beta 1)
